PMC8670244-12885 2021 9076 MOESM2 ESM.xlsx-NGS panel-PDGFRA PDGFRA
Homo sapiens, Enrichr library Rummagene kinases

Study: PMC8670244
Set type: gene sets mined from supplementary tables of open-access papers
Resource: https://rummagene.com/

Genes (15):
- PDGFRB (platelet derived growth factor receptor beta)
- PHF6 (PHD finger protein 6)
- PIGA (phosphatidylinositol glycan anchor biosynthesis class A)
- PIK3CA (phosphatidylinositol-4,5-bisphosphate 3-kinase catalytic subunit alpha)
- PIM1 (Pim-1 proto-oncogene, serine/threonine kinase)
- PLCG1 (phospholipase C gamma 1)
- PLCG2 (phospholipase C gamma 2)
- PPM1D (protein phosphatase, Mg2+/Mn2+ dependent 1D)
- PRDM1 (PR/SET domain 1)
- PTEN (phosphatase and tensin homolog)
- PTPN11 (protein tyrosine phosphatase non-receptor type 11)
- PTPRD (protein tyrosine phosphatase receptor type D)
- RAD21 (RAD21 cohesin complex component)
- RAF1 (Raf-1 proto-oncogene, serine/threonine kinase)
- RB1 (RB transcriptional corepressor 1)
